Organism: Dictyostelium discoideum
Source: Gene Ontology annotations
Aspect: biological process
Further genes annotated only to more specific terms: 330
Evidence codes: HMP high-throughput mutant phenotype; IBA biological aspect of ancestor; IDA direct assay; IEA electronic annotation; IEP expression pattern; IGI genetic interaction; IMP mutant phenotype; NAS non-traceable author statement; TAS traceable author statement

Genes annotated directly (210):
- 5NT: involved in, IEP (occurs in DDANAT:0000410; occurs in DDANAT:0000064; occurs in DDANAT:0000065) PMID:11744390
- 7E: acts upstream of or within, IGI with dstA PMID:18204858 | involved in, IBA
- abcA5 (ABC transporter A family protein): acts upstream of or within, HMP PMID:17659086
- abcA7: acts upstream of or within, IEP PMID:23967067 | involved in, IEA
- abcB3: acts upstream of or within, IMP PMID:25448698
- abiA: acts upstream of or within, IMP PMID:28889942
- abpA: acts upstream of or within, IGI with abpC PMID:8937986
- abpC: acts upstream of or within, HMP PMID:17659086; IGI with abpA PMID:8937986
- abpD: acts upstream of or within, IMP PMID:10704840
- acrA: acts upstream of or within, HMP PMID:17659086
- adprt3: acts upstream of or within, HMP PMID:17659086
- alp: acts upstream of or within, IEP PMID:21602484
- ampA: acts upstream of or within, IMP PMID:11884033
- apm1: acts upstream of or within, IMP PMID:12802059
- atg1: acts upstream of or within, IMP PMID:14736886 | involved in, IDA (occurs in DDANAT:0000068) PMID:39056773
- atg12: acts upstream of or within, IMP PMID:30669443
- atg5: acts upstream of or within, IMP PMID:12626495
- atg6A: acts upstream of or within, IMP PMID:14736886
- atg7: acts upstream of or within, IMP PMID:12626495
- atg8: acts upstream of or within, IMP PMID:14736886
- cadA: acts upstream of or within, IMP PMID:12135922
- catB: acts upstream of or within, IMP PMID:12788229
- cblA-1: acts upstream of or within, IMP PMID:18840649
- cblA-2 (EF-hand-like domain-containing protein): acts upstream of or within, IMP PMID:18840649
- clcD: acts upstream of or within, HMP PMID:17659086
- cln5: acts upstream of or within, IMP PMID:34291044
- cnrN: acts upstream of or within, IMP PMID:18676953
- cofB: acts upstream of or within, TAS PMID:15075287
- comD (drug resistance transporter, EmrB/QacA subfamily protein): acts upstream of or within, HMP PMID:17659086
- comE: acts upstream of or within, IMP PMID:12871696; HMP PMID:17659086
- comG: acts upstream of or within, IMP PMID:12871696; HMP PMID:17659086
- comH: acts upstream of or within, HMP PMID:17659086
- cpnC (copine C): acts upstream of or within, IMP PMID:38378453
- cpnD: acts upstream of or within, IMP PMID:41993478
- CRTF: acts upstream of, IMP PMID:11493573 | acts upstream of or within, IEP PMID:25887420
- cryS: acts upstream of or within, IMP PMID:11112340
- csaA: acts upstream of or within, IMP PMID:9689085
- ctrA: acts upstream of or within, HMP PMID:17659086
- culA: acts upstream of or within, IMP PMID:11390363
- cupB: acts upstream of or within, IMP PMID:14871937
- cybA: acts upstream of or within, IMP PMID:15950752
- CYP508B1: acts upstream of or within, HMP PMID:17659086
- dagA: acts upstream of or within, HMP PMID:17659086
- DDB_G0268266 (hypothetical protein): acts upstream of or within, HMP PMID:17659086
- DDB_G0270098: acts upstream of or within, IMP PMID:41725323
- DDB_G0270284: acts upstream of or within, IDA PMID:35550931
- DDB_G0271806: acts upstream of or within, IDA PMID:20547830
- DDB_G0272192: acts upstream of or within, IMP PMID:35756993
- DDB_G0273199 (hypothetical protein): acts upstream of or within, IMP PMID:21300429
- DDB_G0273459: acts upstream of or within, HMP PMID:17659086
- DDB_G0273515 (hypothetical protein): acts upstream of or within, HMP PMID:17659086
- DDB_G0273729: acts upstream of or within, IMP PMID:21300429
- DDB_G0274177: acts upstream of or within, HMP PMID:17659086
- DDB_G0275861: acts upstream of or within, IMP PMID:36598819
- DDB_G0276251: acts upstream of or within, HMP PMID:17659086
- DDB_G0277075: acts upstream of or within, IMP PMID:21193547
- DDB_G0277165: acts upstream of or within, HMP PMID:17659086
- DDB_G0278333: acts upstream of or within, HMP PMID:17659086
- DDB_G0278945: acts upstream of or within, HMP PMID:17659086
- DDB_G0279231: acts upstream of or within, IMP PMID:26036668
- DDB_G0280705: acts upstream of or within, IMP PMID:24301467
- DDB_G0281803 (SAP DNA-binding domain-containing protein): acts upstream of or within, IMP PMID:23616924
- DDB_G0281991: acts upstream of or within, IMP PMID:26036668
- DDB_G0282093: acts upstream of or within, HMP PMID:17659086
- DDB_G0282463: acts upstream of or within, HMP PMID:17659086
- DDB_G0282851: acts upstream of or within, IMP PMID:25607232
- DDB_G0282853: acts upstream of or within, IMP PMID:32850852
- DDB_G0282861: acts upstream of or within, IMP PMID:39753197
- DDB_G0283015: acts upstream of or within, HMP PMID:17659086
- DDB_G0283855: acts upstream of or within, IMP PMID:25380752
- DDB_G0284619: acts upstream of or within, HMP PMID:17659086
- DDB_G0285083: acts upstream of or within, HMP PMID:17659086
- DDB_G0288581: acts upstream of or within, HMP PMID:17659086
- DDB_G0289105: involved in, IMP PMID:31969153
- DDB_G0289377: acts upstream of or within, HMP PMID:17659086
- DDB_G0291275: acts upstream of or within, IMP PMID:35493081
- DDB_G0291926: acts upstream of or within, HMP PMID:17659086
- DDB_G0292162 (hypothetical protein): acts upstream of or within, HMP PMID:17659086
- DDB_G0292260: acts upstream of or within, HMP PMID:17659086
- DDB_G0293012: acts upstream of or within, IMP PMID:24301467
- DDB_G0293302: acts upstream of or within, HMP PMID:17659086
- DDB_G0293544: acts upstream of or within, IMP PMID:19692569
- DDB_G0293918: acts upstream of or within, IMP PMID:31237867
- DG1037: acts upstream of or within, HMP PMID:17659086
- DG1098: acts upstream of or within, HMP PMID:17659086
- DG1105: acts upstream of or within, HMP PMID:17659086
- DG1124 (calcium-binding EF-hand domain-containing protein): acts upstream of or within, HMP PMID:17659086
- dhkA: acts upstream of or within, IMP PMID:12796307; HMP PMID:17659086
- dhkC: acts upstream of or within, IMP PMID:9808785
- dhkI-1: acts upstream of or within, IMP PMID:30612939
- dicB: acts upstream of or within, HMP PMID:17659086
- dimA: acts upstream of or within, IMP PMID:14729573
- dimB: acts upstream of or within, IEP PMID:25887420
- dmpA: acts upstream of or within, IMP PMID:16490188
- dstA: acts upstream of or within, HMP PMID:17659086
- dstC: acts upstream of or within, IEP PMID:25887420
- dtfA: acts upstream of or within, IMP PMID:9693138
- efbA: acts upstream of or within, IMP PMID:12746492
- elmoA: acts upstream of or within, IMP PMID:18854143
- eppA: acts upstream of or within, IMP PMID:16835457
- erkA: acts upstream of or within, HMP PMID:17659086
- fip-1: acts upstream of or within, IMP PMID:15383615
- fip-2: acts upstream of or within, IMP PMID:15383615
- forA: acts upstream of or within, IGI with forH, forE PMID:30808751
- forE: acts upstream of or within, IGI with forH, forA PMID:30808751
- forH (actin binding protein): acts upstream of or within, IGI with forA, forE PMID:30808751
- fpaA: acts upstream of or within, IMP PMID:12678488
- fpaB-1: acts upstream of or within, IMP PMID:12678488
- fpaB-2: acts upstream of or within, IMP PMID:12678488
- fttB: acts upstream of or within, IMP PMID:32818671
- gacH: acts upstream of or within, IMP PMID:30612939
- gacT: acts upstream of or within, HMP PMID:17659086
- gbfA: acts upstream of or within, HMP PMID:17659086; IEP PMID:25887420
- gcsA: acts upstream of or within, IMP PMID:24373846
- gefA: acts upstream of, HMP PMID:17659086
- gefL: acts upstream of or within, HMP PMID:17659086
- gefQ: acts upstream of or within, IMP PMID:18504297
- gefV: acts upstream of or within, HMP PMID:17659086
- ggtA: acts upstream of or within, HMP PMID:17659086
- gnt15 (hypothetical protein): acts upstream of or within, IMP PMID:17588537
- gpaE: acts upstream of or within, IMP PMID:8620848
- gpbB: acts upstream of or within, IMP PMID:24930026
- grlA: acts upstream of or within, IMP PMID:17950724
- grlJ (G-protein-coupled receptor family 3 protein 9): acts upstream of or within, IMP PMID:17501984 | involved in, IEA
- gtaG: acts upstream of or within, HMP PMID:17659086
- gxcDD: acts upstream of or within, IMP PMID:17584488
- gxcT: acts upstream of or within, IMP PMID:24248334
- helC: acts upstream of or within, IMP PMID:9601648
- hssA: acts upstream of or within, IGI with dstA PMID:18204858 | involved in, IBA
- hssB: acts upstream of or within, IGI with dstA PMID:18204858 | involved in, IBA
- ku80: acts upstream of or within, HMP PMID:17659086
- lmpA: acts upstream of or within, IGI with proA, proB PMID:10189376
- lvsD: acts upstream of or within, HMP PMID:17659086
- manA (hypothetical protein): acts upstream of or within, HMP PMID:17659086
- med23: acts upstream of or within, HMP PMID:17659086
- mekA: acts upstream of or within, HMP PMID:17659086
- mfeA: acts upstream of or within, IMP PMID:15066197
- mgp2: acts upstream of or within, IMP PMID:18334553
- migA: acts upstream of or within, HMP PMID:17659086
- mkkA: acts upstream of or within, IMP PMID:9832508
- mkpA: acts upstream of or within, HMP PMID:17659086
- mlcE: acts upstream of or within, IMP PMID:7593282
- mlcR: acts upstream of or within, IMP PMID:7806571
- myoB: acts upstream of or within, IMP PMID:9024693
- myoG: acts upstream of or within, IMP PMID:20351273
- nae1: acts upstream of or within, IMP PMID:33807046
- ncsA: acts upstream of or within, IMP PMID:15606490
- noxA: acts upstream of or within, IMP PMID:15950752
- noxB: acts upstream of or within, IMP PMID:15950752
- noxC: acts upstream of or within, IMP PMID:15950752
- nxnA: acts upstream of or within, IMP PMID:7657724
- padA: acts upstream of or within, IMP PMID:18638468
- pde4: acts upstream of or within, IMP PMID:16644729 | involved in, IBA
- pdkA: acts upstream of or within, IGI with pdkB PMID:20075071 | involved in, IEA
- pdkB: acts upstream of or within, IGI with pdkA PMID:20075071 | involved in, IEA
- pefB: acts upstream of or within, IGI with noxA PMID:15950752
- phdA: acts upstream of or within, HMP PMID:17659086; IEP PMID:25887420
- phg1a: acts upstream of or within, IMP PMID:12857872
- phg1b: acts upstream of or within, IMP PMID:12857872
- piaA: acts upstream of or within, HMP PMID:17659086
- pkgB: acts upstream of or within, IMP PMID:21335531 | involved in, IEA
- pks17: acts upstream of or within, IMP PMID:24521843
- ponA: acts upstream of or within, IMP PMID:8089176
- ppiA: acts upstream of or within, IMP PMID:8643519
- prmt5: acts upstream of or within, HMP PMID:17659086
- proA: acts upstream of or within, IMP PMID:7954798
- proB: acts upstream of or within, IMP PMID:7954798
- prpf4B: acts upstream of or within, IMP PMID:40531620
- psenA: acts upstream of or within, IGI with psenB PMID:24463814
- psenB (peptidase A22 family protein): acts upstream of or within, IGI with psenA PMID:24463814
- psmC1: acts upstream of or within, IMP PMID:7862164
- psrA: acts upstream of or within, IMP PMID:18673380
- pufA: acts upstream of or within, IMP PMID:10375515
- pyk3: acts upstream of or within, IGI with splB (part of response to sorbitol) PMID:25143406
- rab2A: acts upstream of or within, IMP PMID:25157910
- racE: acts upstream of or within, IMP PMID:24248334
- rapA: acts upstream of or within, IMP PMID:19126673
- rdeA: acts upstream of or within, HMP PMID:17659086 | involved in, IMP PMID:9582274
- redA: acts upstream of or within, IMP PMID:18218133; NAS PMID:9254905
- regA: acts upstream of or within, IMP PMID:12796307; HMP PMID:17659086 | involved in, IBA
- rgaA (IQGAP-related protein): acts upstream of or within, HMP PMID:17659086
- roco5: acts upstream of or within, HMP PMID:17659086
- rpkA: acts upstream of or within, IMP PMID:17481898
- rps6: acts upstream of or within, IMP PMID:21314671
- rtoA (hypothetical protein): acts upstream of or within, IMP PMID:8643519
- sepA: acts upstream of or within, IMP PMID:19479821
- sfbA: acts upstream of or within, HMP PMID:17659086
- sglA: acts upstream of or within, IMP PMID:10974109 | involved in, IMP PMID:11566853
- sir2D: acts upstream of or within, IMP PMID:27528044
- spiA: acts upstream of or within, IMP PMID:1592257
- splA: acts upstream of or within, HMP PMID:17659086
- splB: acts upstream of or within, IGI with pyk3 (part of response to sorbitol) PMID:25143406
- tagB: acts upstream of or within, HMP PMID:17659086
- talA: acts upstream of or within, IGI with talB PMID:18375618
- talB: acts upstream of or within, IMP PMID:10209124
- tcp1: acts upstream of or within, IMP PMID:9630545
- tipA: acts upstream of or within, HMP PMID:17659086
- tipB: acts upstream of or within, HMP PMID:17659086
- tipD (autophagy protein 16): acts upstream of or within, HMP PMID:17659086
- tpp1 (peptidase S8 and S53 domain-containing protein): acts upstream of or within, IMP PMID:25540127
- trfA: acts upstream of or within, IMP PMID:9733762
- tsg101: acts upstream of or within, IMP PMID:16766083
- ubpA: acts upstream of or within, IMP PMID:9786928
- usp12: acts upstream of or within, HMP PMID:17659086
- vatP: acts upstream of or within, IMP PMID:8838672
- wdr45l: acts upstream of or within, IMP PMID:34328055
- yakA: acts upstream of or within, HMP PMID:17659086
- yelA: acts upstream of or within, HMP PMID:17659086
- yod1: acts upstream of or within, HMP PMID:17659086
- zizB: acts upstream of or within, IMP PMID:22366457

Genes annotated directly: involved in, IEA (19):
- abcG1 (ABC transporter G family protein)
- abcG23 (ABC transporter G family protein)
- abcG16 (ABC transporter G family protein)
- abcG24 (ABC transporter G family protein)
- abcG5 (ABC transporter G family protein)
- abcG15 (ABC transporter G family protein)
- abcC8 (ABC transporter C family protein)
- grlB (G-protein-coupled receptor family 3 protein 2)
- abcA10 (ABC transporter A family protein)
- abcG20 (ABC transporter G family protein)
- abcC3 (ABC transporter C family protein)
- abcG3 (ABC transporter G family protein)
- abcC5 (ABC transporter C family protein)
- abcC12 (ABC transporter C family protein)
- pkbA (AKT family protein kinase)
- abcC14 (ABC transporter C family protein)
- abcC10 (ABC transporter C family protein)
- abcC15 (ABC transporter C family protein)
- abcA9 (ABC transporter A family protein)

Genes annotated directly: involved in, IBA (55):
2C DDB_G0267936 DDB_G0268170 DDB_G0268172 DDB_G0268174 DDB_G0268398 DDB_G0268400 DDB_G0268456 DDB_G0268458 DDB_G0271712 DDB_G0271714 DDB_G0271716 DDB_G0271718 DDB_G0271818 DDB_G0271822 DDB_G0271824 DDB_G0273025 DDB_G0274097 DDB_G0275579 DDB_G0275807 DDB_G0275819 DDB_G0277233 DDB_G0277739 DDB_G0277741 DDB_G0278951
DDB_G0280871 DDB_G0280873 DDB_G0280925 DDB_G0280927 DDB_G0280929 DDB_G0280931 DDB_G0280933 DDB_G0280949 DDB_G0280951 DDB_G0280953 DDB_G0280999 DDB_G0281001 DDB_G0281003 DDB_G0281005 DDB_G0281007 DDB_G0281011 DDB_G0281013 DDB_G0281015 DDB_G0281017 DDB_G0281019 DDB_G0281295 DDB_G0282315 DDB_G0282317 DDB_G0282319 DDB_G0282321
DDB_G0282323 DDB_G0286667 DDB_G0293356 DDB_G0293362 DDB_G0293676

GO term: sorocarp development
The process whose specific outcome is the progression of the sorocarp over time, from its formation to the mature structure. The process begins with the aggregation of individual cells and ends with the mature sorocarp. The sorocarp is a structure containing a spore-bearing sorus that sits on top of a stalk. An example of this process is found in Dictyostelium discoideum.
Identifier: GO:0030587
Synonyms: sorocarp biosynthesis; sorocarp formation
Parent terms: is a socially cooperative development
Child terms with annotated genes: aggregation involved in sorocarp development (185); slug development involved in sorocarp development (28); culmination involved in sorocarp development (144); sorocarp morphogenesis (103); chimeric sorocarp development (28)
